absent sixth pharyngeal arch artery
Mus musculus, Mouse Genome Informatics, Mammalian Phenotype annotations of single-gene genotypes

failure to develop or absence of the sixth pharyngeal arch artery

Identifier: MP:0030334
Synonyms: absent sixth aortic arch artery; absent sixth branchial arch artery; absent sixth PAA; sixth pharyngeal arch artery agenesis; sixth pharyngeal arch artery aplasia
Parent terms: is a abnormal sixth pharyngeal arch artery morphology; is a absent pharyngeal arch arteries

Genes whose perturbation gives this phenotype (2):
- Rdh10 (retinol dehydrogenase 10 (all-trans)): Rdh10<trex>/Rdh10<trex> PMID:21305688
- Tbx1 (T-box 1): Tbx1<tm1Bld>/Tbx1<tm1Bld> PMID:11242049; Tbx1<tm1Bld>/Tbx1<tm5Bld> PMID:16914493
